RPL30 (Saccharomyces cerevisiae): relations recorded in curated interaction databases

RPL30 interacts with ADA2 (IntAct) [PMID 16429126, 21734642]; AMN1 (IntAct) [PMID 16429126]; ARD1 (IntAct) [PMID 16429126]; BMS1 (IntAct) [PMID 16429126]; CCL1 (IntAct) [PMID 16429126]; CCT2 (IntAct) [PMID 19536198]; CCT4 (IntAct) [PMID 16429126]; CCT6 (IntAct) [PMID 16429126]; CDC25 (IntAct) [PMID 16429126]; DSN1 (BioGRID) [PMID 21107429]; EAF1 (IntAct) [PMID 16429126]; EMG1 (IntAct) [PMID 16429126]; ESF1 (IntAct) [PMID 16429126]; FAS1 (IntAct) [PMID 16429126]; GAR1 (IntAct) [PMID 16429126]; GCN1 (IntAct) [PMID 16429126]; HAS1 (IntAct) [PMID 16429126]; HMG2 (BioGRID) [PMID 28077573]; IMD3 (IntAct) [PMID 16429126]; IMP3 (IntAct) [PMID 16429126]; IMP4 (IntAct) [PMID 16429126]; KRR1 (IntAct/BioGRID) [PMID 16429126]; LSG1 (IntAct) [PMID 16429126]; LTV1 (IntAct) [PMID 16429126]; MAS1 (IntAct) [PMID 16429126].
RPL30 interacts with MDN1 (IntAct) [PMID 16429126]; MED1 (IntAct) [PMID 16429126]; MED11 (IntAct) [PMID 16429126]; MED4 (IntAct) [PMID 16429126]; MED6 (IntAct) [PMID 16429126]; MED7 (IntAct/BioGRID) [PMID 16429126]; MED8 (IntAct) [PMID 16429126]; MRT4 (IntAct) [PMID 16429126]; NAB2 (BioGRID) [PMID 19840948]; NHP2 (IntAct) [PMID 16429126]; NIP7 (IntAct) [PMID 16429126]; NMD3 (IntAct) [PMID 16429126]; NOB1 (IntAct) [PMID 16429126]; NOC4 (IntAct/BioGRID) [PMID 16429126, 29361028]; NOP14 (IntAct) [PMID 16429126]; NOP2 (IntAct) [PMID 16429126]; NOP56 (IntAct) [PMID 16429126]; NOP58 (IntAct/BioGRID) [PMID 12150911, 16429126]; NSA2 (IntAct) [PMID 16429126]; ORC1 (BioGRID) [PMID 20595233]; PDB1 (IntAct) [PMID 16429126]; PDX1 (IntAct) [PMID 16429126]; PNO1 (IntAct) [PMID 16429126]; PUS1 (IntAct) [PMID 16429126]; PWP2 (IntAct) [PMID 16429126].
RPL30 interacts with RAI1 (IntAct/BioGRID) [PMID 12612077, 16429126]; RNR1 (IntAct) [PMID 16429126]; RPF1 (IntAct) [PMID 16429126]; RPF2 (IntAct/BioGRID) [PMID 16429126, 21926967, 23788678]; RPL10 (IntAct) [PMID 16429126]; RPL13A (IntAct) [PMID 16429126]; RPL18A (IntAct) [PMID 16429126]; RPL23A (IntAct) [PMID 16429126]; RPL27A (IntAct) [PMID 16429126]; RPL28 (IntAct) [PMID 16429126]; RPL3 (IntAct) [PMID 16429126]; RPL35A (IntAct) [PMID 16429126]; RPL36A (IntAct) [PMID 16429126]; RPL38 (IntAct) [PMID 16429126]; RPL5 (IntAct) [PMID 16429126]; RPL7A (IntAct) [PMID 16429126]; RPN1 (BioGRID) [PMID 18757749]; RPS13 (IntAct) [PMID 16429126]; RPS17B (IntAct) [PMID 16429126]; RPS20 (IntAct) [PMID 16429126]; RPS3 (IntAct) [PMID 16429126]; RPS5 (IntAct) [PMID 16429126]; RRN3 (IntAct) [PMID 16429126]; RRP1 (IntAct/BioGRID) [PMID 15100437, 16429126]; RRP12 (IntAct) [PMID 16429126].
RPL30 interacts with RRP9 (IntAct) [PMID 16429126]; RRS1 (IntAct) [PMID 16429126]; SEN1 (BioGRID) [PMID 22028667]; SGF29 (IntAct) [PMID 16429126]; SLF1 (BioGRID) [PMID 22271760]; SMC3 (IntAct) [PMID 16429126]; SSA1 (IntAct) [PMID 19536198]; SSA2 (IntAct) [PMID 19536198]; SYS1 (IntAct) [PMID 16429126]; TAF1 (IntAct) [PMID 16429126]; TAF12 (IntAct/BioGRID) [PMID 21734642]; TAF5 (IntAct/BioGRID) [PMID 21734642]; TAF6 (IntAct/BioGRID) [PMID 21734642]; TAF9 (IntAct/BioGRID) [PMID 21734642]; TIF1 (IntAct) [PMID 16429126]; TOM1 (IntAct/BioGRID) [PMID 16429126, 27552055]; TSR1 (IntAct) [PMID 16429126]; URB1 (BioGRID) [PMID 15226434]; UTP15 (IntAct) [PMID 16429126]; UTP18 (IntAct) [PMID 16429126]; UTP20 (IntAct) [PMID 16429126]; UTP6 (IntAct) [PMID 16429126]; YAP1 (IntAct) [PMID 16429126].
RPL30 is in a complex with RPL10 (IntAct) [PMID 14681455]; RPL23A (IntAct) [PMID 14681455]; RPL28 (IntAct) [PMID 14681455]; RPL29 (IntAct) [PMID 14681455]; RPL3 (IntAct) [PMID 14681455]; RPL32 (IntAct) [PMID 14681455]; RPL38 (IntAct) [PMID 14681455]; RPL39 (IntAct) [PMID 14681455]; RPL5 (IntAct) [PMID 14681455].